Relations of Homo sapiens ABLIM1 in MSigDB transcription factor motif sets, through Pathway Commons

ABLIM1 has its expression controlled by CDC5L; CRX; DDIT3; ETV4; FOXO4; HAND1; IL10; LEF1; MEF2A; NKX2-1; PAX4; POU6F1; REPIN1; SRY; TBP; TFAP4; TGIF1; ZHX2.